dorsal ridge primordium
Drosophila melanogaster, FlyBase phenotype annotations (phenotypic class, or the anatomical structure affected)

A(n) primordium that develops into some dorsal ridge. It develops from some dorsal ectoderm.

Identifier: FBbt:00016018
Parent terms: is a developing embryonic structure; is a primordium; is a dorsal ectoderm derivative; part of extended germ band embryo; part of dorsal closure embryo

Genes whose perturbation gives this phenotype (1):
- Dronc (Death regulator Nedd2-like caspase): Dronc<51> (rescuable maternal effect) PMID:15572131
